positive regulation of B cell tolerance induction
Rattus norvegicus, Gene Ontology annotations

Any process that activates or increases the frequency, rate, or extent of B cell tolerance induction.

Identifier: GO:0002663
Synonyms: positive regulation of B lymphocyte tolerance induction; positive regulation of B-cell tolerance induction; positive regulation of B-lymphocyte tolerance induction; up regulation of B cell tolerance induction; up-regulation of B cell tolerance induction; upregulation of B cell tolerance induction
Parent terms: is a positive regulation of tolerance induction; is a regulation of B cell tolerance induction
Regulates: positively regulates B cell tolerance induction
Child terms with annotated genes: positive regulation of central B cell tolerance induction (1)
Aspect: biological process
Evidence codes: ISO sequence orthology

Genes annotated directly (1):
- Tgfbr2 (transforming growth factor, beta receptor 2): acts upstream of or within, ISO

Further genes annotated to more specific terms (1):
Foxj1
